Gene set: Assembly And Release Of Respiratory Syncytial Virus (RSV) Virions
Species: Homo sapiens
Database: Enrichr library Reactome Pathways 2024
Set type: genes taking part in a curated pathway
Resource: https://reactome.org/download-data

Genes (11):
F, N, SH, M, HSP90AB1, L, G, M2-1, HSP90AA1, HUMAN RESPIRATORY SYNCYTIAL VIRUS A2, OCA2
